dynactin binding
Caenorhabditis elegans, Gene Ontology annotations

Binding to a dynactin complex; a large protein complex that activates dynein-based motor activity.

Identifier: GO:0034452
Parent terms: is a cytoskeletal protein binding
Aspect: molecular function
Evidence codes: IBA biological aspect of ancestor

Genes annotated directly (1):
- bicd-1 (Protein bicaudal D homolog): enables, IBA
